CAP2 (Saccharomyces cerevisiae): relations recorded in curated interaction databases

CAP2 interacts with CAP1 (IntAct/BioGRID) [PMID 10688190, 11489916, 11805826, 16429126, 20826334]; CCT2 (IntAct) [PMID 19536198]; CMD1 (IntAct) [PMID 16429126]; IMD4 (IntAct) [PMID 16429126]; MCM5 (IntAct/BioGRID) [PMID 16429126]; MCM7 (IntAct) [PMID 16429126]; MLC1 (IntAct) [PMID 16429126]; NAB2 (BioGRID) [PMID 19840948]; PWP1 (IntAct/BioGRID) [PMID 16429126]; RAD53 (IntAct) [PMID 16429126]; SSA1 (IntAct) [PMID 19536198]; SSA2 (IntAct) [PMID 19536198]; TWF1 (BioGRID) [PMID 11604420].
CAP2 is in a complex with CAP1 (IntAct) [PMID 14681455, 14769858].